Organism: Homo sapiens
Source: Harmonizome dataset HMDB Metabolites of Enzymes
Set type: metabolite
Association: protein-metabolite associations by manual literature curation
Measurement: association by literature curation

Genes (77):
ABCB4, APOA5, ARFGAP1, ATP10A, ATP10B, ATP10D, ATP11A, ATP11B, ATP11C, ATP8A1, ATP8A2, ATP8B1, ATP8B2, ATP8B3, ATP8B4, ATP9A, BDH1, CEPT1, CHKA, CHPT1, CLC, LCAT, LPCAT1, LPCAT2, LPCAT3,
LRAT, LYPLA1, LYPLA2, MOGAT2, PCTP, PCYT1A, PCYT1B, PEBP1, PEBP4, PEMT, PITPNA, PITPNB, PITPNM1, PITPNM2, PITPNM3, PLA2G10, PLA2G12A, PLA2G12B, PLA2G15, PLA2G1B, PLA2G2A, PLA2G2C, PLA2G2D, PLA2G2E, PLA2G2F,
PLA2G3, PLA2G4A, PLA2G4B, PLA2G4C, PLA2G4D, PLA2G4E, PLA2G4F, PLA2G5, PLA2G6, PLB1, PLCD3, PLD1, PLD2, PLD3, PLD4, PLD6, PLSCR1, PLSCR2, PLSCR3, PLSCR4, PLSCR5, PLTP, PNPLA6, PTDSS1, SCGB1A1,
SGMS1, SGMS2

Gene list: PC(20:2(11Z,14Z)/14:1(9Z))
Link: http://www.hmdb.ca/metabolites/HMDB08329
